Disease: Myoclonic Astatic Epilepsy
Species: Homo sapiens
Database: DisGeNET, curated associations
UMLS: C0393702
Class: Disease or Syndrome

Associated genes (11):
- CHD2 (chromodomain helicase DNA binding protein 2): score 0.40; ORPHANET; 1 papers
- SLC6A1 (solute carrier family 6 member 1): score 0.40; ORPHANET; 1 papers
- SCN1A (sodium voltage-gated channel alpha subunit 1): score 0.32; CTD; 1 papers
- AP2M1 (adaptor related protein complex 2 subunit mu 1): score 0.30; ORPHANET; 1 papers
- PMP22 (peripheral myelin protein 22): score 0.30; CTD; 1 papers
- POMC (proopiomelanocortin): score 0.30; CTD; 1 papers
- SCN9A (sodium voltage-gated channel alpha subunit 9): score 0.30; CTD; 0 papers
- STXBP1 (syntaxin binding protein 1): score 0.30; CTD; 1 papers
- RAPGEF2 (Rap guanine nucleotide exchange factor 2): score 0.30; CTD; 1 papers
- TNRC6A (trinucleotide repeat containing adaptor 6A): score 0.30; CTD; 1 papers
- SAMD12 (sterile alpha motif domain containing 12): score 0.30; CTD; 1 papers
